Gene set: cerebral hypoplasia
Species: Homo sapiens
Database: Harmonizome dataset HPO Gene-Disease Associations
Description: Underdevelopment of the cerebrum. (Human Phenotype Ontology, HP_0006872)
Link: http://compbio.charite.de/hpoweb/showterm?id=HP:0006872
Set type: phenotype
Association: gene-phenotype associations by mapping disease genes to disease phenotypes
Measurement: association by data aggregation

Genes (7):
- BRAF (B-Raf proto-oncogene, serine/threonine kinase)
- BUB1B (BUB1 mitotic checkpoint serine/threonine kinase B)
- DHCR7 (7-dehydrocholesterol reductase)
- FH (fumarate hydratase)
- HSD17B4 (hydroxysteroid 17-beta dehydrogenase 4)
- MKS1 (MKS transition zone complex subunit 1)
- RNU4ATAC (RNA, U4atac small nuclear)
